pantoate-beta-alanine ligase activity
Aspergillus nidulans FGSC A4, Gene Ontology annotations

Catalysis of the reaction: ATP + (R)-pantoate + beta-alanine = AMP + diphosphate + (R)-pantothenate.

Identifier: GO:0004592
Parent terms: is a acid-amino acid ligase activity
Aspect: molecular function
Evidence codes: IBA biological aspect of ancestor; IEA electronic annotation

Genes annotated directly (1):
- ANIA_00205 (pantoate--beta-alanine ligase PAN6): enables, IBA; IEA
